Organism: Drosophila melanogaster
Source: Alliance of Genome Resources curated wild-type expression

Genes expressed here (3):
- Ilp3 (Insulin-like peptide 3): (adult stage, in situ reporter) PMID:18972134
- TkR86C (Tachykinin-like receptor at 86C): (adult stage, immunohistochemistry) PMID:19022310
- wg (wingless): (adult stage, in situ reporter) PMID:18806781; (adult stage, immunohistochemistry) PMID:18806781; 1 more

Structure: adult midgut circular muscle cell
Muscle cell of the circular muscle of the adult midgut. Circular muscles are surrounded by the outer longitudinal fibers.
Identifier: FBbt:00003535
Parent terms: is a adult circular muscle cell; is a adult midgut muscle cell
